Organism: Drosophila melanogaster
Source: FlyBase phenotype annotations (phenotypic class, or the anatomical structure affected)

Genes whose perturbation gives this phenotype (7):
- dpp (decapentaplegic): dpp<E87> (ectopic) PMID:11731450; dpp<hr56> PMID:14568549; dpp<H46> PMID:11731450
- Egfr (Epidermal growth factor receptor): Egfr<f1> (heat sensitive) PMID:12163402; Egfr<f5> PMID:12163402
- hbn (homeobrain): hbn<15227> PMID:33993980; hbn<4028> PMID:33993980
- hh (hedgehog): hh<21> PMID:11731450; hh<hs.PI> (heat sensitive) PMID:11731450; hh<hs.PI> (ectopic, heat sensitive) PMID:11731450
- ptc (patched): ptc<9> PMID:11731450
- shg (shotgun): shg<2> PMID:12163402
- zen (zerknullt): zen<4> PMID:14568549

Phenotype: embryonic optic lobe primordium
Primordium of the late extended germ band and closure embryo that gives rise to the embryonic/larval optic anlage. It corresponds to the middle region that develops from the visual primordium.
Identifier: FBbt:00000186
Parent terms: is a developing embryonic structure; is a primordium; is a anterior ectoderm derivative; part of late extended germ band embryo; part of dorsal closure embryo
